increased mortality induced by gamma-irradiation
Mus musculus (genes given as human orthologs), Harmonizome dataset MPO Gene-Phenotype Associations

greater sensitivity to doses of ionizing radiation (Mammalian Phenotype Ontology, MP_0001658)

Link: http://www.informatics.jax.org/searches/Phat.cgi?id=MP:0001658
Set type: phenotype
Association: gene-phenotype associations from phenotyping studies of knockout mice
Measurement: association by various assays depending on phenotype

Genes (29):
- ATM (ATM serine/threonine kinase)
- BRCA1 (BRCA1 DNA repair associated)
- CCNG1 (cyclin G1)
- COPS6 (COP9 signalosome subunit 6)
- EWSR1 (EWS RNA binding protein 1)
- FUS (FUS DNA/RNA binding protein)
- GPX4 (glutathione peroxidase 4)
- H2AX (H2A.X variant histone)
- HMGN1 (high mobility group nucleosome binding domain 1)
- ING1 (inhibitor of growth family member 1)
- KCNJ8 (potassium inwardly rectifying channel subfamily J member 8)
- KMT2E (lysine methyltransferase 2E (inactive))
- MCPH1 (microcephalin 1)
- MDM2 (MDM2 proto-oncogene)
- MRE11 (MRE11 double strand break repair nuclease)
- MUS81 (MUS81 structure-specific endonuclease subunit)
- NBN (nibrin)
- PARG (poly(ADP-ribose) glycohydrolase)
- PARP1 (poly(ADP-ribose) polymerase 1)
- PARP2 (poly(ADP-ribose) polymerase 2)
- PER2 (period circadian regulator 2)
- PRKDC (protein kinase, DNA-activated, catalytic subunit)
- RNF8 (ring finger protein 8)
- RPL27A (ribosomal protein L27a)
- SNAI2 (snail family transcriptional repressor 2)
- TP53 (tumor protein p53)
- TP53BP1 (tumor protein p53 binding protein 1)
- UIMC1 (ubiquitin interaction motif containing 1)
- USP1 (ubiquitin specific peptidase 1)
